Organism: Homo sapiens
Source: Rat Genome Database disease ontology annotations
Evidence codes: IAGP association of genotype and phenotype

Genes annotated directly (1):
- HECTD4 (HECT domain E3 ubiquitin protein ligase 4): IAGP from ClinVar; IAGP from OMIM; IAGP from ClinVar PMID:25741868

Disease: NEURODEVELOPMENTAL DISORDER WITH SEIZURES, SPASTICITY, AND COMPLETE OR PARTIAL AGENESIS OF THE CORPUS CALLOSUM
This disease is an autosomal recessive disorder characterized by axial hypotonia and global developmental delay apparent from the first days or months of life. Affected individuals develop early-onset seizures that tend to be well-controlled. Other features include peripheral spasticity with hyperreflexia, variable dysmorphic features, impaired intellectual development, behavioral abnormalities, and hypoplasia or absence of the corpus callosum on brain imaging.
Identifier: DOID:9003289
Synonyms: HECTD4-related condition; NEDSSCC
Parent terms: is a epilepsy; is a Agenesis of Corpus Callosum; is a Neurodevelopmental Disorders
